Organism: Homo sapiens
Source: Harmonizome dataset Pathway Commons Protein-Protein Interactions
Set type: interacting protein
Association: protein-protein associations from low-throughput or high-throughput protein-protein interaction data
Measurement: association by data aggregation

Genes (45):
- AHI1 (Abelson helper integration site 1)
- APP (amyloid beta precursor protein)
- ATG12 (autophagy related 12)
- ATG3 (autophagy related 3)
- ATG5 (autophagy related 5)
- COLGALT1 (collagen beta(1-O)galactosyltransferase 1)
- COLGALT2 (collagen beta(1-O)galactosyltransferase 2)
- CRTAP (cartilage associated protein)
- CTSB (cathepsin B)
- CTSD (cathepsin D)
- CTSK (cathepsin K)
- CTSS (cathepsin S)
- DNM2 (dynamin 2)
- FBLN2 (fibulin 2)
- FBXO6 (F-box protein 6)
- GPC1 (glypican 1)
- GPC4 (glypican 4)
- HNRNPD (heterogeneous nuclear ribonucleoprotein D)
- ITGA5 (integrin subunit alpha 5)
- ITGB1 (integrin subunit beta 1)
- KDR (kinase insert domain receptor)
- MCMBP (minichromosome maintenance complex binding protein)
- MMP13 (matrix metallopeptidase 13)
- MMP2 (matrix metallopeptidase 2)
- MMP20 (matrix metallopeptidase 20)
- MMP3 (matrix metallopeptidase 3)
- MMP7 (matrix metallopeptidase 7)
- MMP9 (matrix metallopeptidase 9)
- NUCLEOLIN (nucleolin multifunctional protein)
- P3H1 (prolyl 3-hydroxylase 1)
- P3H2 (prolyl 3-hydroxylase 2)
- P3H3 (prolyl 3-hydroxylase 3)
- PCOLCE (procollagen C-endopeptidase enhancer)
- PLOD1 (procollagen-lysine,2-oxoglutarate 5-dioxygenase 1)
- PLOD2 (procollagen-lysine,2-oxoglutarate 5-dioxygenase 2)
- PLOD3 (procollagen-lysine,2-oxoglutarate 5-dioxygenase 3)
- PPIB (peptidylprolyl isomerase B)
- TECPR1 (tectonin beta-propeller repeat containing 1)
- TGM2 (transglutaminase 2)
- THBS1 (thrombospondin 1)
- TPM1 (tropomyosin 1)
- TRAPPC11 (trafficking protein particle complex subunit 11)
- TRAPPC12 (trafficking protein particle complex subunit 12)
- TRAPPC8 (trafficking protein particle complex subunit 8)
- TUBG1 (tubulin gamma 1)

Gene set: COL18A1
collagen, type XVIII, alpha 1. This gene encodes the alpha chain of type XVIII collagen. This collagen is one of the multiplexins, extracellular matrix proteins that contain multiple triple-helix domains (collagenous domains) interrupted by non-collagenous domains. A long isoform of the protein has an N-terminal domain that is homologous to the extracellular part of frizzled receptors. Proteolytic processing at several endogenous cleavage sites in the C-terminal domain results in production of endostatin, a potent antiangiogenic protein that is able to inhibit angiogenesis and tumor growth. Mutations in this gene are associated with Knobloch syndrome. The main features of this syndrome involve retinal abnormalities, so type XVIII collagen may play an important role in retinal structure and in neural tube closure. Alternative splicing results in multiple transcript variants. [provided by RefSeq, Dec 2014] (NCBI Entrez Gene Database, 80781)
Link: http://www.ncbi.nlm.nih.gov/gene/80781
